Organism: Xenopus laevis
Source: Alliance of Genome Resources disease annotations
Evidence codes: IEA electronic annotation

Associated genes (10):
- mmp3.L (matrix metallopeptidase 3 L homeolog): marker via orthology, IEA based on MMP3 (Hsa)
- mbl2.L (mannose binding lectin 2 L homeolog): implicated via orthology, IEA based on MBL2 (Hsa)
- crp.4.L (C-reactive protein, pentraxin-related, gene 4 L homeolog): marker via orthology, IEA based on CRP (Hsa)
- crh.S (corticotropin releasing hormone S homeolog): implicated via orthology, IEA based on CRH (Hsa)
- pecam1.L (platelet and endothelial cell adhesion molecule 1 L homeolog): marker via orthology, IEA based on PECAM1 (Hsa)
- crp.L (C-reactive protein, pentraxin-related L homeolog): marker via orthology, IEA based on CRP (Hsa)
- pecam1.S (platelet and endothelial cell adhesion molecule 1 S homeolog): marker via orthology, IEA based on PECAM1 (Hsa)
- crh.L (corticotropin releasing hormone L homeolog): implicated via orthology, IEA based on CRH (Hsa)
- crp.2.L (C-reactive protein, pentraxin-related, gene 2 L homeolog): marker via orthology, IEA based on CRP (Hsa)
- crp.2.S (C-reactive protein, pentraxin-related, gene 2 S homeolog): marker via orthology, IEA based on CRP (Hsa)

Disease: polymyalgia rheumatica
A collagen disease that is characterized by pain, stiffness, and tenderness of the proximal muscle groups including the shoulder, pelvic girdle and the neck.
Identifier: DOID:853
Synonyms: Forestier Certonciny Syndrome; Peri-Extra-Articular Rheumatism; Rhizomelic Pseudopolyarthritides; Rhizomelic Pseudopolyarthritis
Parent terms: is a rheumatic disease; is a myopathy; is a primary immunodeficiency disease; is a collagen disease
